GO term: rRNA (guanine) methyltransferase activity
Species: Bos taurus
Database: Gene Ontology annotations
Description: Catalysis of the reaction: S-adenosyl-L-methionine + rRNA = S-adenosyl-L-homocysteine + rRNA containing methylguanine.
Identifier: GO:0016435
Parent terms: is a rRNA methyltransferase activity
Child terms with annotated genes: rRNA (guanosine-2'-O-ribose)-methyltransferase activity (1)
Aspect: molecular function
Evidence codes: IBA biological aspect of ancestor; IEA electronic annotation; ISS sequence or structural similarity

Genes annotated directly (2):
- BUD23 (BUD23 rRNA methyltransferase and ribosome maturation factor): enables, IEA; ISS; IBA
- FTSJ3 (FtsJ RNA 2'-O-methyltransferase 3): enables, IBA

Further genes annotated to more specific terms (1):
MRM1
